# Mitochondrion

Organism: Homo sapiens
Source: miEAA, RNALocate precursor

microRNAs (2):
- hsa-let-7b
- hsa-mir-302a
